Organism: Schizosaccharomyces pombe
Source: PomBase single-locus phenotype annotations

Genes whose perturbation gives this phenotype (1):
- hos2 (class 1 histone deacetylase Hos2): hos2-Y321H (amino_acid_mutation, Not assayed or wild type, cell growth assay) PMID:22559741; hos2delta (deletion, cell growth assay) PMID:22559741

Further genes annotated to more specific terms (3):
hif2 lsk1 lsg1

Phenotype: tetranucleate vegetative cell with fragmented septum
A physical cellular phenotype observed in the vegetative growth phase of the life cycle in which a cell contains four nuclei and pieces of a septum that does not completely bisect the cell.
Identifier: FYPO:0004046
Synonyms: tetranucleate cells with fragmented septum during vegetative growth
Parent terms: is a multinucleate vegetative cell; is a fragmented septum
Child terms with annotated genes: elongated tetranucleate vegetative cell with fragmented septum (3)
